Gene list: Unknown
Species: Homo sapiens
Database: Enrichr library Tissue Protein Expression from ProteomicsDB
Set type: proteins with high abundance in a cell line or tissue by mass spectrometry
Resource: https://www.proteomicsdb.org/

Genes (301):
ADARB2 ADCY9 AGTPBP1 AHR AKNA ALS2 ANGPTL3 ANGPTL7 ANKZF1 ARHGAP9 ARID3A ARID4B ARL6IP4 ATF2 ATF7 AZI2 B4GALT3 BANK1 BAZ2A BBS9 BCL11A BCL7C BMP5 BMS1 BRD1
BRSK2 BUD13 C16orf86 C5AR1 CALN1 CASKIN1 CATSPER3 CBFA2T3 CCDC86 CCNL2 CCNYL1 CD300LF CD33 CDC42EP3 CDCA7L CDK12 CDK13 CEACAM4 CEBPE CEP128 CEP43 CFAP74 CHD6 CHST10 CHTF18
CIC CLCF1 CLEC4A CNTNAP4 CREBZF CRYBA2 CSF1 CST8 CTDSPL2 CYTH4 DACH1 DBF4 DCP1B DCX DDIT3 DDX51 DENND3 DENND4A DGKZ DLK1 DNALI1 DOC2A DOK1 DSN1 DYRK1B
EEF1AKMT1 EEIG1 EIF4ENIF1 ELF4 EMCN ENTPD7 ERCC5 ESS2 ETV6 FAM117A FAM181A FAT2 FFAR2 FHDC1 FIBCD1 FLT3 FOS FOSL2 FOXK2 GAPT GFI1 GPATCH8 GPSM1 GSE1 H2BC26
HAUS1 HAUS6 HDC HEMGN HOMER3 HOXC13 HSH2D HSPA6 HTR1D HTR3B HYCC2 IGSF6 IKZF1 IKZF2 IL12B IL17RA INA IQUB IRAK3 IRS4 ISL2 ITPRID2 JUN KDM5A KIAA0930
KIAA1143 KIAA1614 KIF17 KIF26B KIF3C KIF9 KLF2 KLHL17 KRI1 LAIR1 LAT LAT2 LGR4 LONRF2 LPIN3 LRMDA LRRC63 LST1 LTB4R MACF1 MAPK4 MBD1 MCF2L MCF2L2 MCRS1
MDC1 MDP1 MEF2C MEF2D MLC1 MMS22L MN1 MPHOSPH8 MREG MTFMT MTMR3 MUCL3 NACC1 NADK NCAPH2 NCOA3 NCOA6 NFAM1 NFATC2IP NFYA NHSL1 NIN NKAP NKTR NPBWR2
NPHS1 NR3C2 NSL1 NYX OR10J4 OSR2 PABIR1 PAG1 PER1 PHEX PHF11 PHIP PIAS1 PIKFYVE PJA2 PLK1 PNLIPRP2 PPHLN1 PPP1R3G PRKCQ PRSS33 PRSS57 PSD4 PTPN18 PTPN4
R3HCC1L RAB44 RAD9A RAPGEF6 RBBP6 RBM33 RBMX2 RFLNB RGS14 RGS19 RHBDF2 RHEX RIPOR2 RNF169 RNF24 RPL22L1 RRM2 RRP8 RUNX1T1 SAMSN1 SAP30L SATB1 SBNO1 SCMH1 SCML2
SCN3A SENP7 SFTA3 SGSM1 SIGLEC9 SKA1 SLA SLC35F1 SLC35H1 SLU7 SNAP25 SNUPN SPAG5 SRARP SRGAP3 SSBP3 STAU2 SUZ12 SVBP TAB2 TAF12 TAF4B TASOR TBX15 TCEAL1
TCF3 TERF2 TFAP4 TFDP1 TFPT TFR2 TMC8 TMCC2 TMEM106C TMEM126B TMEM63B TNFRSF14 TRAF3IP2 TRAFD1 TYROBP UBXN2B UGT3A1 UHRF2 ULK4 VEPH1 VPS37D VPS54 WASF1 WASF3 WASHC2C
WEE1 WRAP53 WWP1 YY1 ZBTB4 ZBTB41 ZCCHC24 ZDHHC15 ZFP36 ZNF137P ZNF143 ZNF148 ZNF22 ZNF274 ZNF316 ZNF362 ZNF521 ZNF594 ZNF609 ZNF610 ZNF687 ZNF740 ZNF768 ZNRF4 ZRANB1
ZSWIM9
